histone mRNA metabolic process
Mus musculus, Gene Ontology annotations

The chemical reactions and pathways involving an mRNA encoding a histone.

Identifier: GO:0008334
Synonyms: histone mRNA metabolism
Parent terms: is a mRNA metabolic process
Child terms with annotated genes: mRNA 3'-end processing by stem-loop binding and cleavage (9); histone mRNA catabolic process (11)
Aspect: biological process
Evidence codes: IEA electronic annotation; IMP mutant phenotype; ISO sequence orthology; ISS sequence or structural similarity

Genes annotated directly (3):
- Mblac1 (metallo-beta-lactamase domain containing 1): involved in, ISS; IEA; ISO
- Ncbp1 (nuclear cap binding protein subunit 1): involved in, IMP PMID:17499042; IEA; ISO
- Ncbp2 (nuclear cap binding protein subunit 2): involved in, IMP PMID:17499042; IEA

Complexes and other annotated entities (1):
- Nuclear cap-binding complex: involved in, IMP PMID:17499042

Further genes annotated to more specific terms (20):
Atm Cpsf2 Cpsf3 Dcp2 Exosc10 Exosc4 Fip1l1 Gm14010 Lsm1 Lsm10 Lsm11 Marveld3 Mtpap Slbp Ssb Tent2 Tent4b Upf1 Xrn1 Zfp473
